bicellular tight junction assembly
Drosophila melanogaster, Gene Ontology annotations

The aggregation, arrangement and bonding together of a set of components to form a tight junction, an occluding cell-cell junction that is composed of a branching network of sealing strands that completely encircles the apical end of each cell in an epithelial sheet.

Identifier: GO:0070830
Synonyms: tight junction formation
Parent terms: is a tight junction assembly; part of apical junction assembly
Aspect: biological process
Evidence codes: IBA biological aspect of ancestor

Genes annotated directly (1):
- Tbcd (Tubulin-binding cofactor D): involved in, IBA
